PMC7452054-mmc1.docx-30-RPS6KA1 RPS6KA1
Homo sapiens, Enrichr library Rummagene kinases

Study: PMC7452054
Set type: gene sets mined from supplementary tables of open-access papers
Resource: https://rummagene.com/

Genes (53):
ADSS2, ARL4C, AVPI1, CEACAM20, CHP1, CIPC, CREM, DERA, DGAT2, FBXO32, FITM1, FKBP5, GLS2, GRHL1, GRINA, HSPA1L, IGFBP1, ING5, LEPROT, MMP9, MS4A6A, MS4A6E, NAMPT, NFIL3, NR1D1,
OAT, PACSIN1, PANK1, PAQR6, PCBP3, PCSK2, PITPNA, PNP, PPP2R5D, PRNP, PTX3, RAC1, RTN1, SCARB2, SERPINE1, SLC2A1, SPTBN1, STK35, SUN1, SYNGR1, TCAP, TIMP2, TMUB2, TPMT, UGP2,
VSNL1, ZC3H7B, ZNF729
